GO term: tRNA-specific adenosine-37 deaminase activity
Species: Canis lupus familiaris
Database: Gene Ontology annotations
Description: Catalysis of the reaction: adenosine-37 + H2O = inosine-37 + NH4+, in a tRNA-Ala molecule.
Identifier: GO:0043829
Synonyms: tRNA(Ala)-A37 deaminase activity; tRNA-specific adenosine deaminase 1
Parent terms: is a tRNA-specific adenosine deaminase activity
Aspect: molecular function
Evidence codes: IEA electronic annotation

Genes annotated directly (1):
- ADAT1 (adenosine deaminase tRNA specific 1): enables, IEA
